Organism: Rattus norvegicus
Source: TFLink, small- and large-scale evidence (part 2 of 2)

Targets, continued:
Brf1, Mrpl49, Utp15, Zfp518a, Irf2bpl, Uimc1, Cdca2, Mars1, Mterf2, Eif4g2, Csnk1d, Smim13, Naca, Hypk, Rnaseh2a, Prdx6, Ttl, Ubr4, Pja1, Mex3c, Tekt1, Wtap, Rere, Ptpn2, Wdr82,
Tspan15, Psmc5, Txndc15, Osbpl8, Ddx31, Rras2, Dnajc10, Uqcc4, Rgmb, Mycl, Cfap20, Thap11, Tsc22d3, Ppp4c, Slc35a4, Rnf8, Ankrd26, Fbxw5, Arpc3, Slc39a9, Zbtb3, Niban2, Clpp, Nphp1, Rack1,
Tmem18, Bub3, Pde5a, Rabl6, Ndufaf5, Ubl5, Spc24, Frmd8, Map4k1, Fkbp3, Acvr1b, Eno1, Dram2, Pstk, Osgep, Lrpap1, Ppfia3, Zic1, Thap12, C1d, Lrrc20, Ost4, Pibf1, Fus, Nfu1,
Efna2, Cfap96, Smc5, Zswim4, Patl1, Hspa13, Arpc5l, Lix1l, Iqsec3, Hibadh, Slc41a1, Pyroxd1, Smn1, Cdc123, Kpna3, Cox18, Creb3l2, Vipas39, Osbpl11, Zbtb44, Ep400, Tamalin, Mrps15, Sgo2, Slc35a3,
Dhrs11, Nus1, Tada3, Kif16b, Rbm14, Prpf39, Atp6v0b, Cfap210, Rfc4, Commd4, Gfm2, Cers5, Mis18a, Sdhb, Wdr76, Sucla2, Prdx3, P4hb, Dnttip1, Tprg1l, Tmem14c, Ppp1cb, Magel2, Gja1, Scrt2,
Nedd9, Terf2ip, Nxpe3, Rab40c, Ube3c, Prkaa2, Cul9, Ift54, Rnf41, Trmt2a, Tmem175, Aif1l, Nuak1, Ift22, St13, Ap4b1, Gfm1, Rplp1, Dtl, Fubp3, Alg14, Bcas2, Parpbp, Arglu1, Nrep,
Otud4, Actr8, Zfp526, Smim14, Taf13, Timeless, Mgat2, Slc38a12, Nherf1, Timm9, Dusp7, Polr2a, Dhrs7b, Stard4, Haspin, Slc38a10, Hdgf, Aatf, Cebpg, Ppp1r9b, Snx30, Cstf2t, Eif3c, Focad, Rpe,
Trnau1ap, Hpcal1, Rft1, Tsg101, Jpt1, Ccdc82, Helq, Acaa1a, Txndc17, Nusap1, Mrps21, Ahctf1, Rapgef5, Ndufa8, Kirrel1, Neurod6, Atp6v1g1, Traf4, Rint1, Tubgcp5, Ndufaf8, Adh5, Thoc3, Coq6, Zfp830,
Golgb1, Atosa, Pygo2, Nsmf, Map3k4, Thap2, Selenok, Commd2, Denr, Rtn1, Il17rd, Znf846, Zbtb45, Ola1, Depdc5, Tcf12, Rtcb, Pars2, Mmd2, Syap1, Rps7, Dnajb4, LOC362901, Trmt112, Rps11,
Arf6, Gpatch1, Pan2, Ipp, Ganc, Cyfip1, Kpna2, Smad7, Pgap3, Bcor, Faxc, Morc2, Napepld, Aurkb, Esrra, Gps1, Taldo1, Taf5, Pxylp1, Specc1l, Zbtb17, Tlk2, Plekhb2, Dgke, Tigar,
Bsn, Fam149b1, Bag1, Tmem218, Dmac1, Ankrd13c, Arid4a, Usp4, Ap5m1, Fmr1, Cdkal1, Purg, Ttbk2, Phf20l1, Ttc4, Pip4p1, Nfe2l1, Epdr1, Tomm34, Myh10, Rps2, Slc25a44, Stam, A3galt2, H2bc27,
Hes5, Fam72a, Zcchc17, Abhd4, Map4k4, Nol10, Ccdc86, Eif4a1, Tlnrd1, Rpl14, Cyb5d2, Pik3r4, Mta2, Shpk, Lamtor3, Pycr1, Polr3d, Nadsyn1, Ppp1r8, Mpc2, Tpst1, Prrg2, Tubb2a, Dnajc4, Prdm4,
Taf8, Nck2, Cog8, Atp6v1c1, Rbm17, Pycr3, Prpf4, Eif2s2, Fgfr1, Nnat, Atraid, Uevld, Mettl23, Cops5, Cntrob, Catsper2, Sdhd, Rpl30, Gorab, Slc35d4, Degs1, Mrpl47, Dnajb3, Mettl26, Scp2,
Spata1, Psmc2, Brd9, Sppl2a, Fam221b, Bend5, Tmf1, Paip1, Nhlrc1, Sfswap, C3h9orf78, Coro1a, Bpgm, Ttc27, Cdc45, Sf3a2, Gde1, Trmo, Dync1h1, Kcnh2, Bbs2, Oxnad1, Zfp276, Naa35, Nol11,
Npm3, Shisa4, Rnf40, Katnip, Lrch2, Lsm14b, Wasf1, Alg3, Tmem64, Thyn1, Ggnbp1, Rhot1, Adamts20, Clk3, Mon1b, Vps11, Nsf, Lrrc40, Dgkq, Prelid1, Naa30, Efs, Kctd20, Nrbp2, Rars1,
Cinp, Iglon5, Eef1akmt4, Fdxr, Banf1, Drap1, Iah1, Trmt44, Depdc1b, Copg1, Fam91a1, Ndufc2, Dop1b, Pfas, Trmt5, Tsnax, Bcar1, C15h14orf119, Szrd1, Camsap2, Slc9a1, Ackr3, Eya3, Dennd5a, Ywhaq,
Rer1, Snrpa1, Rbak, Kiaa0586, Spg11, Slc25a19, Bacc1, Lysmd4, Fam219b, Ccnt1, Sf3a3, Stk11, Btg1, Prdx2, Trappc2l, Rap2b, Plagl2, Zdhhc20, Zfp319, Zfyve27, Gss, Cptp, Fbl, Bcdin3d, Khnyn,
Tnpo2, Clasp1, Atp5mc2, Acad8, Dvl1, Nsa2, Dnajc19, Rita1, Bcr, Wdr33, Cdk5r1, Iffo1, Eif3j, Txn2, Plscr3, Ppif, Mob1b, Hic2, Mkks, Prxl2a, Suv39h2, Fgd6, Flad1, Actr10, Slc16a1,
Brix1, Pik3r1, Gpatch3, Atad2b, Tert, Msantd2, Creld2, Rps23, Fads3, Iqgap1, Dot1l, Bambi, Map2k2, Ssbp1, Tead2, Plekho2, Ippk, Gucd1, Ajuba, Cops4, Nit1, Hecw1, Eif2ak1, Ppp2r5c, Ribc1,
Gsto2, Smu1, Rbpj, Ankra2, Ercc6, Tbc1d20, Prpf3, Ppp2r2a, Fam204a, Slc15a4, Wnt7a, Fhod1, Usp45, Prpf38a, Gak, Rtl6, Tpm1, Kctd2, Ankhd1, Psmg4, Sfi1, Sufu, Klc2, Grk6, Kcnc3,
Phax, Zc3h8, Madd, Actr6, Osgin2, Rbm4b, Mafb, Atp1b1, Rubcn, Tsn, Cep41, Cotl1, Cc2d1a, Dctn5, Tmem62, Rnf111, Hgh1, Thumpd3, Mims1, Rpl11, Smim7, Zfr2, Heatr5b, Kcnn3, Cemip2,
Fam3a, Zswim8, Bet1, Kbtbd6, Gadd45b, Tmem179b, Edf1, Xpa, Rab11b, Ficd, Mrps16, Slc22a17, Aamp, Nrm, Atp13a3, Rad1, Fos, Mapkbp1, Txlng, Pcid2, Ift74, Hdac2, Ogfod2, Ccdc181, Cbl,
Pacs1, Hspbap1, Polr3b, Necap1, Cenpi, Slc10a7, Map2k6, Dcaf8, Zfp330, Trim68, Anapc1, Zfand3, Arl10, Ube2q1, Atpaf2, Uvrag, Mrc2, Chn2, Twf2, Daglb, Cirsr, C5h9orf43, Nup205, Abl2, Atp6v0a1,
Bud13, C10h5orf15, Ebpl, Fry, Kat14, Pgam5, Katnbl1, Mtch1, Sike1, Rplp0, Rabggtb, Cby1, Pnn, Pwp2, Vma22, Kpna5, Ewsr1, Exosc9, Thoc6, Dpm3, Prcc, Ppp2r5b, Med4, Cacnb3, Foxk2,
Mtrex, Arnt, Arid2, Esf1, Fbxl3, Mmp14, Psme3ip1, Wdr13, Mdh1, Cope, Trmt11, Kctd13, Coprs, Ppp1r11, Golga4, Neurl2, Sugt1, Eif3f, Cilk1, Slc4a8, Cdv3, Impa1, Zfp458, Pold4, Itpa,
Med25, Smarce1, Rpia, Tmem106c, Agfg2, Tsfm, Erp44, Rnpc3, Mbd2, Mus81, Bbof1, Hsp90ab1, Prkrip1, Hacd3, Galns, Wac, Arhgdia, Dnmt1, Stpg2, Dgat2, Ccdc88c, Rxylt1, Gys1, Otud7b, Tlcd5,
Zfp398, Ndufaf7, Pycr2, Prkar2b, Fam193a, Gnai2, Dusp10, Tnfrsf21, Leprot, Oaz1, Rab8b, Cbfa2t2, Dhx9, Matr3, Prkab1, Rida, Arhgap1, Mdn1, Pdcd11, Cmtr2, Snx7, Washc5, Alkbh3, Senp8, Bzw1,
Pde10a, Ephb3, Nr2c2ap, Gabarapl2, Nova2, Lmbrd2, Zfp394, Mak16, Enpp5, Ubtd2, Vcpip1, Uqcr10, Sgtb, Mrps28, Polr2k, Alg8, Zfp579, Scamp1, Snrpd3, Rrp7a, Capn15, Adnp, Eif1ad, Sinhcaf, Hace1,
Slx4, Dynll2, Nsg2, Drg2, Sack1d, Bin1, Arpc2, Ttc21a, Pkia, St7l, Spry1, Aida, Jund, Pigx, Bcap29, Cep44, Pigy, Ppig, Dhx34, Slx4ip, Entpd6, Parp11, Terf2, Hes6, Swsap1,
Ints5, Oard1, Shb, Wsb1, Ufm1, Ccdc148, Rtf2, Ap4e1, Gpr107, Sptlc1, Tomm7, Atad5, Tmem9, Fam89b, Mapk6, Spsb3, Snap47, Atad2, Pif1, Pacs2, Rrp36, Naa38, Cep290, Rhob, Klhl22,
Thg1l, Aifm1, Nae1, Nt5dc2, Pwwp2a, Sgo1, Dctn4, Esyt2, Smim26, Rimoc1, Mettl25, Cebpz, Zbtb6, Prmt7, Scrn2, Btg3, Pafah1b1, Dnai7, Jmjd8, Hdlbp, Fbxw11, Sclt1, Dcx, Zmynd19, Crbn,
Tm9sf3, Mocs3, Tmem106b, Luc7l3, Pdik1l, Pcgf6, Pole, Cxadr, Ak9, Fchsd1, Ypel3, Cdk7, Ptgr3, Abcc5, Ptcd1, Fbxo10, Troap, Tut7, Agap2, Coa5, Wdr18, Slc5a6, Rmdn3, Map4k3, Ccdc138,
Bnip1, Uqcrc2, Naglu, Ndufa7, Supt16h, Serinc4, Mrps18c, Coq10a, Fam229b, Haus5, Lancl1, Secisbp2, Foxa3, Sobp, Sptssa, Pnrc1, Ptpn4, Eomes, Nipsnap1, Stx18, Gcn1, Uqcc2, Zbtb21, Adam9, Sox13,
Gigyf2, Gins1, Thap4, Slc66a1, Ubl4a, Bola2, Ctcf, Brms1l, Gid8, Lrba, Ddx19b, Pim1, Slc25a33, Gatb, Tmem260, Tom1l2, Mrps35, Nhej1, Xrcc4, Wdr5b, Eif2ak3, Ercc3, Qki, Lrp8, Gpx4,
Gprasp1, Cox6b2, Abce1, Abcf1, Mrpl37, Dbr1, Ubap2, Btbd10, Plekha1, Dmap1, Nectin1, Sfxn1, Pigc, Pcca, Pdcd10, Ndufa13, Fam117b, Rcl1, Acin1, Chmp3, Uchl1, Prmt2, Dus3l, Rnf122, Enoph1,
Atp13a1, Fscn1, Mtres1, Elmod3, Rsbn1, Cat, Prkacb, Tent2, Irs2, Rrp9, B4galt6, Naf1, Brd10, Ppia, Cplane2, Rprd1a, Klhl9, Mtr, Pitrm1, Cdk17, Kansl3, Zpbp2, Rbck1, Tatdn2, Clba1,
Krabd3, Zfp800, Gpc2, Cyth2, Slc75a1, Manf, Asb7, Sec24c, Hspa14, Nudt5, Alyref, Psmg1, Herc4, Tvp23a, Osbpl2, Fis1, Zfat, Trappc4, Jmjd4, Brd8, Usp21, Ccdc137, Hey2, Zfp386, Rapgef2,
Kdm4d, Atf2, Aff3, Med6, Mxi1, Rnf167, Cbfb, Tmem231, Ift80, Nsmce1, Haus4, Manbal, Hint3, Fastkd3, Ptpa, Hacl1, Wfs1, Vtn, Sap30l, Chka, Cdk5rap2, Selenoi, Noct, Oser1, Ankrd42,
Tmem126a, Fubp1, Zfp637, Spata17, Fundc2, St3gal4, Neil1, Nudt14, Mphosph10, Sdf2, Rem2, Mrps24, Calm2, Pgm2l1, Cfl2, Amotl2, Spred1, Eif2s1, Sdf4, Nsun6, C12h12orf43, C12h12orf76, Ube2r2, Fbxo8, Ccdc91,
Pitpnb, Mpdz, Xpo4, Cops9, Thada, Slc2a13, Akap10, Rpl36a, Slc38a1, Fth1, Thnsl1, Nrxn2, Fbxo36, Rab1a, Commd8, Stk4, Trpc1, Fbxl15, Josd1, Camkk1, Coro1c, Psd2, Rnf38, Kif11, Peak1,
Slc25a3, Mix23, Mrps7, Fam171a2, Exo5, Trafd1, Mavs, St8sia1, Hes1, Ice2, Dbn1, Dnaaf9, Ssb, Zfp219, Spata2, Trex1, Med26, Sbno2, Ints4, Vti1a, Rraga, Hdhd5, Ano10, Zfp879, Ice1,
Mfsd14a, Trip12, Cd68, Exosc4, Rad9b, C5h1orf159, Tmem214, Zfp949, Nudcd3, Tsc22d1, Nrbf2, Triqk, Adam23, Tmco1, Ube2s, Poli, Gnas, Snrpf, Hnrnpf, Tmem184b, Rps6kb2, Taf1b, Kiaa1191, Tax1bp3, Gcc1,
Rabl2, Chmp2a, Nrcam, Nprl3, Ulk2, Xpo7, Slc25a42, Mpg, Tmem39a, Klf6, Ube2k, Cep85, Slc6a6, Rhot2, Tspyl2, Fjx1, Pes1, Etv3, Psma4, Ensa, Irf8, Ccdc71, Bud23, Brap, Tet2,
Rab10, Atic, Ptcd3, Lsm2, Zbtb8os, Nutf2, Ccm2, Armc3, Pex10, Lin52, Med19, Tpp1, Ric8a, Dzip1, Shroom3, Lage3, Zcrb1, Fam222a, Dazap1, Sdhaf3, Slk, Qrsl1, Dynlt2b, Ppp6c, Hdgfl2,
Polr3e, Pak1ip1, Phf7, Rpl27, Rttn, Eif2ak4, Usp25, Pum2, Cntd1, Sft2d3, C9h2orf69, Mrm2, Ubqln1, Apaf1, Snrpb, Mtx1, Ing5, Exoc3, Nob1, Sars2, Tmsb4x, Mmp15, Golga1, Polr2e, Casp3,
Chd6, Scrn3, Timm44, Mrpl42, Pdzd8, Rbbp5, Rps4x, Toe1, Pik3r2, Mb21d2, Rasa3, Dnaja3, Smad4, Cep112, Crat, Tmem240, Tbc1d22al, Sec14l1, Pgrmc1, Klf11, Rwdd2b, Prcp, Osbpl9, Sys1, Fstl1,
Tmem223, Tmlhe, Dpcd, Bag4, Exosc3, Dhx38, Crkl, Alg11, Rspry1, Sfr1, Frem2, Atp5if1, Mtrfr, Fsd1, Zfp133, Pms1, Kif22, Pigo, Dcun1d4, Dffb, Rpl10a, Gpr137c, Raly, Nudt2, Ogfod3,
Tstd2, Sarnp, Nat8l, Psmb4, Arcn1, Slc35e1, Calu, Gatad2a, Tmem109, Aldh5a1, Cs, Klhl29, Lysmd2, Elac1, Mrpl57, Pax6, Myef2, Macir, Zc4h2, Hnrnpa1, Rab31, Cipc, Naa25, Smim15, Hdac4,
Garre1, Ufd1, H2afx, Kmt2b, Rmc1, Mlxip, Slc30a1, Arf2, Znrd1as1, Afmid, Cdc42bpb, Gemin8, Mpnd, Mink1, Prpf38b, Zc3h4, Pabpc1, Srek1, Ints7, Btbd2, Rhobtb3, Rbbp9, Ankrd49, Lcor, Ppp2r5e,
Tut1, Rpl22-ps2, Tnrc6b, Tmem170b, Cct2, Hjurp, Sncaip, Gnl3, Eef1e1, Stradb, Auh, Cherp, H2bc12, Htt, Hdac10, Med7, Isg20l2, Pias2, Rbm4, Anapc5, Slc9a8, Zfp251, Smarca5, Psmd2, Rnf4,
Hist1h1d, Zbtb35, Lsg1, Slc35b2, Anapc4, Xab2, Fam171b, Kdm5b, Lrch3, Gabarap, Pold2, Tubg1, Chmp5, Gpr137, Atg9a, Psmc6, Rbmx, Utp11, Tmem67, Rock1, Ece1, Lrrc41, Fam161b, Pias1, Srebf2,
Prmt5, Ipo9, Pgap2, Usp19, Sh3bgrl, Mlec, Xrcc5, Pcyox1, Aasdhppt, Zfhx2, Gon7, C13h1orf53, Cog6, Fsd1l, Slc25a32, Ap1s1, Dnm3, Mgme1, Cox5b, Srbd1, Rcc1, Mtx2, Frat2, Cers1, Anapc15,
Rpl3, Rnf10, Zftraf1, Ift122, Arl6ip1, Snrpg, Srsf3, Dhdds, Zfp286a, Map4k5, Trim27, Tmtc2, Myo9b, Mrpl14, Zc3h3, Ptar1, Sec22b, Pex19, Carm1, Aldoa, Nup133, Hmces, Lrp11, Tigd3, Twsg1,
Gtf3c1, Arhgap35, Pole4, Prpsap2, Kif3a, Mocs2, Gab1, Copb1, Zfp574, Pola2, Tmem138, Snx16, Nop58, Zkscan7, Tmem169, Relch, Slc35d1, Dhx15, Atpsckmt, Tnk2, Selenoh, Trim36, Psme1, Rprd2, Dlgap5,
Ecsit, Cdc42ep3, Eif2b3, Utrn, Zfp956, Cyren, Coa3, Zfp532, Ciao2b, Them6, Dcp1a, Poglut2, Sfrp1, Imp4, Clcc1, Med17, Ska1, Trak2, Tfe3, Rabac1, Agpat1, Snapc3, Arl4d, Pacsin2, Ptpra,
Uxt, Creb3, Ofd1, Mrpl52, Fen1, Commd9, Zbtb25, Tfap2c, Anapc2, Atxn2l, Gna13, Glrx3, Irf3, Tram1l1, Rpap1, Tars3, Tor1a, Pi16, Pptc7, Ormdl2, Gramd2b, Pitpna, Atp6v1e1, Mrps34, Cops8,
Fhip2b, Uap1, Hexd, Cry1, Atp6v1a, Mboat1, Zfand2a, Dnajc13, Cgn, Qtrt2, Cpsf4, Cyp20a1, Plxna2, LOC100910554, Ppib, Ankle2, Vars2, Ears2, Usf1, Abcf3, Mrps30, Ccndbp1, Tmem234, Tmpo, Micu2,
C10h17orf100, Pafah1b2, Actmap, Dnajc8, Sowahc, Ppp1r10, St8sia4, Zfp511, Sp3, Dnajb5, Nprl2, Elp3, Fam181b, Ganab, Nedd4, Ccnd3, Rfxank, Dus1l, Trim13, Bmyc, Uck1, Rbsn, Gpr108, L2hgdh, Zfp707l1,
Otud6b, Crtc1, Apool, Ptpn9, Pip4k2b, Pggt1b, Alms1, Rps27l, Ppt1, Polr1g, Higd1a, Bcl9l, Tinf2, Naa50, Scamp5, Prkag1, Dnaaf4, Adprm, Cnn3, Dcps, Kctd10, Mybbp1a, Uck2, Pde12, Ccng2,
Rpp25l, Inpp5f, Dipk2a, Pfdn4, Stim2, Atat1, Fancf, Dcaf11, Mbd4, Plin2, Idh3a, Coq9, Bet1l, Ptpn11, Nkrf, Polm, Usp24, Ap1b1, Pspc1, Ndufb5, Fut9, Sf3b3, Hnrnpul2, Fbxl13, Vps37b,
Ndufa2, Adss2, Ccdc43, Mbd1, Fbxo28, Anks3, Zfp764l1, Smim11, Pigp, Btaf1, Sirt3, Stx2, Ppp3cc, Ankrd39, Srf, Pop1, Khsrp, Mphosph8, Colgalt1, Etv6, Hapstr1, Lsm1, Rnasek, Mrps18a, Fdx2,
Dolk, Tp53, Gfus, Elob, Rps29, Gorasp2, Cep131, Clptm1, Ankrd13b, Selenof, Zfp451, Scd2, Ttc3, Tceal1, Rsl24d1, Tfb1m, Nup93, Ankzf1, Utp4, Nucks1, Srsf10, Snx15, Samtor, Stx12, Smarcc2,
Pik3c2a, Tomm70, Senp3, Erich1, Bsdc1, Clpb, Zc3hc1, Narf, Hnrnpk, Casp8ap2, Tyw5, Kif5b, Ppp1r12b, Gorasp1, Usp3, Plekhm2, Abhd5, Hemk2, Rfc5, Pxmp4, Tmem237, Plekha3, Chtf18, Rnf32, Akap6,
Clcn6, Dpm2, Fahd1, Atg3, Prep, Far1, Vamp4, Dipk1a, Dnajc30, Maoa, Cbr4, Lsm3, Polr2b, Armc8, Zfp346, Smap1, Pex39, Rbfa, Rab11fip2, Dtx3, Spag9, Cars1, Cox16, Aco1, Strada,
Cox6a1, Scamp2, Tbrg4, Mybl2, Dcun1d5, Sec23b, Tmt1a, Sppl2b, Ptrh1, Fam174a, Magohb, Ubap2l, Tex261, Rab23, Lyar, Kdelr1, Arl6ip4, Mkrn1, Dohh, Spop, Gpalpp1, Ep300, Pgap1, Ncan, Kat2a,
Hnrnpd, Dnajc27, Ndufv2, Serinc1, Id2, Yipf1, Cdk13, Fkbp8, Atf7, Tmem127, Hars2, Spring1, Ttc5, Gdi2, Trpc4ap, Ncbp3, Slc25a51, Lactb2, Atp6v0d1, Dync2h1, Gpr85, Rabif, Zfyve1, Ankfy1, Pbrm1,
Drc9, Ythdf2, Pbx2, Wdr48, Tbck, Opa1, Hmgcr, Mfsd11, Odad1, Lrig2, Gnai3, Cops3, Sox2, Ints13, Stag3, Hist1h1c, Fbxl4, Rnf7, Stx6, Plxdc2, Slbp, Rpp38, Syt1, Pclaf, Agbl5,
Faul1, Atrn, Zfp292, Neurod1, Plcg1, Hagh, Abcd1, Snrnp200, Rab24, Ccdc163, Eid2, Clasp2, Pak4, Lyplal1, Rnf216, Zpr1, Smchd1, Araf, Rnmt, Atp6v1d, Naa20, Sergef, Rab21, Neurl4, Usp53,
Brat1, Tmem245, Atp5po, Vps29, Psme4, Nfkbia, Rgs2, Lsm12, Txnl4a, Gbf1, Engase, Ddx21, Cep350, Zfp148, Fig4, Acbd5, Mapk14, Snrpd1, Tlcd3a, Gusb, Flot2, Hap1, Cdc40, Eps15l1, Ostm1,
Lpcat4, Cggbp1, Unc13b, Parl, Herpud2, Gpn3, Fastk, Orc6, Sec22a, Clec16a, Atxn3, Taf6, Mrpl54, Foxo1, Ncbp1, Exoc8, Zfp709, Nop9, Rnaseh1, Mpzl1, Zfp516, Zfp57, Bace1, Cyb5b, Pkd1,
Fbxl21, Lamtor4, Rassf2, Rpl31, Dvl2, Usp47, Tusc3, Pofut4, Snw1, Cep104, Timm10, Dus2, Nopchap1, Kdm3a, Map2k5, Ddx10, Aqr, Mmab, Ccdc62, Idh3b, Zc3h10, Gtf3c6, Dnajc1, Ube2d1, Arhgap44,
Gart, Zwilch, Arid3b, Glg1, Tubb4b, Mrpl18, Igf2bp1, Rnf19b, Tox4, Slc39a3, Cdc37, Rps19bp1, Sbf2, Zrsr2, Tsen2, Serbp1, Clta, Mocs1, Rad9a, Ranbp1, Polr1f, Klc4, Rab34, Tmem256, Hist1h2bo,
Ftl1, Rcor2, Otud3, Atp1a3, Actr2, Fam174c, Tysnd1, Nradd, Rnf20, Rpn1, Rfx3, Smpd4, Mrps10, Fasn, Ccn1, Rexo4, Bltp1, Efl1, Dync1i2, Nmt1, Ccnl2, Jagn1, Slc4a7, Vps37a, N4bp2l2,
Ttc13, Smim48, Nlgn2, Arf5, Tor1b, Ide, Zfp68, Trim33, Ss18l2, Tmem250, Msto1, Tbc1d10b, Brd1, Nme2, Cpsf6, Atp5pd, Isoc2b, Fads1, Wdr59, Cog7, Rasa1, Nelfb, Mrpl44, Srebf1, Ythdf3,
Pde6d, Commd10, Dpm1, Irak1, Foxred1, Ccdc92, Gabpb1, Prrc2a, C20h6orf136, Asb6, Actr1a, Dhrs7, Safb2, Cd320, Atp6v0e2, Wdr74, Prmt1, Gtf2e2, Nfya, Rnf115, Mgat5b, Dtd2, Tyw1, Ehmt1, Psmd7,
Rce1, Arg2, Mat2b, Mxd4, Ppp5c, Uri1, Ikzf5, Armc9, Zfp496, Amz2, Igsf9b, Zfp64, Smc2, Tbc1d22a, Yipf4, Kcnk5, Ephb2, Smc6, Poldip2, Mkrn2, Arvcf, Ctdp1, Agl, Gins2, Ubn1,
Atp10d, Pnpla7, Rbm5, Cdk12, Zfp207, Acadsb, Nvl, Zfand5, R3hcc1l, Acd, Ptpn23, Mcts1, Snx2, Amotl1, Gal3st3, Ivns1abp, Zfp472, Vmac, Rab5b, Mib1, Mtmr12, Casp9, Cacna2d1, Lrrc29, Slc22a5,
Tbce, Zmat2, Dnlz, Prkdc, Hdac1, Zfp773-ps1, Erlec1, Prr12, Marchf6, Gli4, Sp4, Cpsf2, Pdp1, Prim2, Ciao2a, Pank1, Ppil3, Prkcsh, Srpk1, Ccar2, Msrb1, Serinc3, Ube2l3, Xpc, Kif20a,
Mif4gd, Bmp1, Ift57, Fbn1, Myl12b, Trip4, Cstf1, Nop56, Micos13, Ubqln4, Lmnb2, Gripap1, Srsf5, Ccni, Ercc1, Amer2, Txnip, Ddx51, Lpcat1, Kpna4, Eef1akmt1, Oxld1, Esco2, Pi4k2a, Hykk,
Pef1, Snx27, Kdm1a, Skp2, Crip2, Akr7a2, Dis3, Zbed3, Id4, Asphd1, Rab2a, Acp2, Ropn1l, Dhx36, Ufsp1, Pfdn1, Acox3, Msh6, Slc52a2, Lyrm9, Sh3gl1, Pskh1, Nudt9, Ddx23, Bcl11b,
Lss, Dennd10, Mrfap1, Zbtb5, Urm1, Ghitm, Med31, Inpp5k, Ube4a, 2810025M15Rikl, Ptrh2, Cfap119, Polr1h, Ptbp2, Psenen, Ddit3, Efhd2, Tead1, Dcaf17, Npc1, Psmc4, Cep15, Spsb4, Stk16, Qtgal,
Stx16, Ssr2, Arl2, Kntc1, Rhbdd3, Psmb2, Cr1l, Rgl2, Rab40b, Zfp775, H3c15, Smcr8, Clu, Jup, Aco2, Vps25, Stau1, Trim28, Slc7a5, Sdhaf4, Cyp4f5, Tarbp1, Parg, Topbp1, Tle1,
Gmip, B3galt6, Nectin3, Cdan1, Srfbp1, Rpl6, Lactb, Vegfa, Hira, Atp6v0e1, H4c2, Galk1, Gba2, Zgpat, Tbpl1, Slu7, Mob3a, Mfsd13b, Leo1, Rpn2, Rab33b, Nt5c3a, Pdlim7, Aff1, Ess2,
Arhgef17, Sirt7, Etnk1, Ccdc12, Trmt13, Efcab14, Sart1, Prdx4, Ttc39d, Ankrd50, Txnrd1, Zfyve21, Rnps1, Ndufb11, Gtpbp8, Selenoo, Akip1, Mblac1, Rasal2, Paf1, Haghl, Scai, Zfand2b, Atf4, Snrnp48,
Crtac1, Polr2c, Arfrp1, Castor2, Tmem129, Rpl4, Myh9, Ubr2, Stard7, Saysd1, Tsc2, Tuba1b, Yipf6, Psma5, Tle4, Glo1, Akna, Hspa4, Lrrc28, Cuta, Shisa2, Slc29a3, Cnnm3, Ubxn1, Chd8,
Spryd4, Znrd2, Trmt1l, Phlpp1, Zbtb41, Man2b1, Trappc6b, Cyb5r3, Ints6, Ccnt2, Trappc1, Znhit6, Map3k3, Dleu7, Rbis, Yipf3, Eif2d, Hddc3, Atl3, Actn4, Ptges3l, Ocrl, Ndufab1, Fkbp1a, Gclc,
Smim8, Srrm4, Txnl1, Mrpl17, Ccnd2, Slc35a1, Timm22, Mrps18b, Coxfa4, Pnkd, Psen1, Ube2g2, Nln, Cox7a2l, Sf3b6, Pomt1, Ripor1, Klhl42, Yif1a, Shank2, Lamtor2, Tra2a, Zfp397, Epha4, Usp31,
Orc2, Papss1, Stard3nl, Wnk2, Caprin1, Smim10l1, Rwdd4, Srpra, Eed, Gna11, Mrps2, Rab4b, Anapc13, Cfap410, Crppa, Abraxas1, Ybx1, Drosha, Clcn3, Stimate, Nr4a3, Tbc1d9, Ptp4a1, Tk1, Exosc5,
Cic, Kif1b, Gkap1, Grpel1, Dclre1c, Gpat4, Hnrnpc, Rab9a, Sars1, Srrm1, Ube2g1, Xrn2, Foxo3, E2f7, Alg13, Txndc9, Armc1, B9d2, Sigmar1, Spata7, Osbp, Gemin6, Rnf25, Wrn, Nol9,
Zfp329, Rps12l4, Gadd45gip1, Rab22a, Sacm1l, Abt1, Hmgb2, Ddx47, Cenpk, Slc35e3, Swt1, St6galnac3, Wdpcp, Dmxl1, Oma1, Stk36, Smarcd2, Ngdn, Dhrs1, Arpc5, Slc25a29, Cmas, Suco, Slc25a4, Cdc20,
Capza1, Ddhd1, Puf60, Lrrc27, Tmem80, Thbs3, Cbx6, Fancm, Ppp1r3c, Tmx4, Ddx39a, Nono, Usp38, H6pd, Atp6ap1, Zfyve26, Timm23-ps8, Exosc6, Man2a1, Ap5s1, Men1, Ttll1, Dynll1, Eif4h, Alkbh7,
Prpf4b, Ahcyl2, Khdc4, Epm2aip1, Tyk2, Eif4ebp3, Mfhas1, Xpo5, Rabggta, Gfod1, Cul2, Pdss2, Fdft1, Vps26c, Sumo4, Rpain, Xxylt1, Aimp1, Hsbp1, Nmd3, Srsf11, Yeats4, Hnrnph3, Jarid2, Mcm4,
Zbtb49, Ikbip, Rabgap1, Pierce2, Lonp1, Pcbp4, Rabep2, Trappc12, Twf1, Skic8, Cdk1, Iqgap3, Stub1, Supv3l1, Dtx2, Dpysl4, Taf3, Fam216a, Cnnm2, Cept1, Prkaca, Dgki, Homer3, Rgs17, Stard3,
Npm1, Spdl1, Ramac, Olfml2b, Arl2bp, Fto, Bsg, Prdx1, Tmem50b, Calr3, Rnf144a, Kdm5c, B3galt4, Mier3, Vkorc1, Cul3, Alg12, Mapkap1, Btbd6, Naa80, Cacnb1, Mynn, Pip5k1c, Pcyt1b, Pfdn2,
Eif2b5, Tor1aip2, Ggcx, Xrcc6, Cntn2, Zdhhc14, Emc7, Rufy3, Nme1, Ppih, Ccdc14, Akr1a1, Rtn2, Rab3a, Rpl26, Pdia3, Brd4, Tmem9b, Lypla2, Tra2b, Ddx55, Rbks, Rps28, Gpi, Dcaf7,
Aspscr1, Snapin, Borcs5, Mterf3, Rpl18, Dvl3, Nbas, Tmx1, Fn3krp, Spast, C1h11orf98, Ipo5, Fam43a, Tnks, Bcl2l13, Myadm, Cdr2l, Syngr4, Notch2, Tsku, Bcap31, Rad54l, Atp7b, Cop1, Klhdc9,
Septin7, Lpcat2, Mettl16, Mrpl3, Etv5, Cnpy4, U2af1l4, Pdcd7, Entrep3, Cfap97, Dnase1l1, Myd88, S1pr1, Nxf1, Mettl9, Atp5mc3, Mboat2, Ankrd54, Itm2c, Gdi1, Ddx3x, Wdr55, Kif21b, Dstn, Etfb,
Ak2, Rb1cc1, Rbm18, Napg, Nras, Stx4, Snapc5, Polr2g, Psmc3, Ttc9b, Mrpl28, Snf8, Dynlt2, Rell2, Ccnq, Rae1, Kics2, Sfxn3, Wwtr1, Cops7b, Tafazzin, Cdk2ap2, Uba3, Stmn4, Atp6v0c,
Ube2e3, Epg5, Upf3a, Adipor1, Agps, Kif13b, Mrpl34, Gng5, Bltp2, C2h5orf22, Slc66a2, Tasor, Rbm6, Hif1an, Dcaf15, Metap1d, Strn, Ociad1, Rps6ka2, Sfrp2, Nop2, Bri3, Gdf1, Vps33b, Pkd2l2,
Rragc, Phf23, Tp53inp2, Shkbp1, Garin5a, Akirin1, Gtpbp4, Dnm2, Isca1, Mrpl10, Tp53i13, Cdk19, Tpmt, Ccdc126, Edc3, Fzd9, Tubb5, Thap1, Ubl7, Tubb2b, Zkscan8, Siva1, Copa, Sap30, Mfsd8,
Zc3h12c, Mthfr, Tcerg1, Creld1, Cc2d1b, Dus4l, Zfp598, Fnta, C10h1orf35, Rps27, Mettl22, Tspan5, Zfp449, Ngly1, Rhbdd2, G2e3, Nup54, H2bc21, Nicn1, Cmc1, H3f3b, Spg21, Pafah2, Mapre1, Lrrc46,
Msantd5, Hspbp1, Nelfa, Ppme1, Nubp2, Phlda1, Cdc42se1, Chd4, Dcaf13, Klhl28, Xbp1, Trappc14, Dipk1b, Neil2, Adam10, Dnajc25, Bphl, Tyms, Hspd1, Ndufs5, Map2, Lztfl1, Sae1, Dnajc11, Lmntd2,
Tiparp, Ahsa2, Psma1, Lima1, Taf1d, Pnpla6, Kif23, Leng9, Uba52, Tmem165, Insig1, Ilf2, Heatr5a, Slc67a2, Lrrc14, Vps13c, Gcc2, Arel1, Armc10, Spag5, Zcchc9, Tardbp, Skil, Ulk1, Zfp39,
Zcchc4, Appl2, Golga2, Sem1, Hcfc1, Plekha7, Eeig1, Stambp, Hs2st1, Rpl39, Slc30a7, Tmem216, Pmpca, Gtf2h2, Chfr, Krit1, Sh3bp5l, Slc17a5, Aar2, Gpkow, Abhd6, Vps72, Grb2, Prnp, Mypop,
Armcx2, Ercc8, Sec24a, Cap1, Psmd13, Ogfod1, Dmxl2, Ncaph, Clp1, Gar1, Pml, Prpsap1, Vac14, Slx9, Slc38a6, Add1, Tbl3, Mthfs, Gmps, Trim39, Csdc2, Mrpl15, Taf2, Dnajc17, Capn5,
Lias, Ano8, Ppm1e, Golga7, Eprs1, Cox7b, Ncoa3, Pdzd4, Zzef1, Ccdc107, Hebp1, Gtpbp10, C13h2orf76, Tcf3, Kdm4b, Kif18b, Mutyh, Trim23, Pigs, Orc5, Gnl3l, Cwc15, Zranb2, Pard3, Katnb1,
Snrnp40, Mideas, Pwp1, Tyw2, Abhd2, Elk4, Taf12, Urgcp, Got2, Rgs19, Ext1, Zfp438, Dtnbp1, Ppp1cc, Zfp236, Ccdc167, Prelid3b, C2cd3, Pygb, Pcna, Nisch, Cxcr4, Prps1, Gzf1, Rnf103,
Reep2, Ntpcr, Canx, Cdk5, Rbm8a, Dnajb14, Carhsp1, Usp27x, Fam219a, Epha5, Zc3h13, Nup62, Cyth1, Sh2b2, Capn7, Samd10, Nedd1, Hspa4l, Kctd1, Srsf9, Polr1c, Isy1, Rhobtb2, Slc25a28, Exosc7,
Cenpe, Aopep, Spred2, Rps25, R3hdm4, Mrpl20, Vgll4, Rrs1, Psmd4, Mapk1, Skp1, Sdccag8, Tmem87a, Med28, Sod2, Tst, Gemin2, C3h11orf96, Slc25a46, Dctn6, Trim8, Calm3, Plk4, Angptl2, Ctxn1,
Ahcyl1, Rpl10, Meis2, Kiz, Nfkbiz, Psip1, Eme2, Snx14, Carmil3, Galnt10, Pik3cb, Cox7a2, Grk5, Scyl2, Arid1a, Rnf141, Jmjd6, Nrip1, Trib1, Nip7, Nup88, Tmeff1, Ptcd2, Rpl24, Cdca4,
Pcmt1, Ube2j2, Upf3b, Dsn1, Rab2b, Zbtb37, Camk2g, Lsm7, Kctd17, Ring1, Actr1b, Ptprk, Nudt16l1, Mier2, Serinc5, Palb2, Cct6a, Rasl11b, Kcnk10, Maf1, Cstb, Gtpbp1, Uqcrb, Pradc1, Ube2ql1,
Slc2a1, Tars2, Avl9, Pfkl, Pnpla8, Wdr41, Map10, Pou3f2, Cenph, Atxn10, Aldh6a1, Zfp61, Wars1, Rbm34, Rbbp4, Nup160, Os9, Uchl5, Zfp11, Mplkip, Gpx1, Cog1, Tspyl5, Bclaf3, Smarcad1,
Brca2, Tial1, Nfasc, Lysmd3, Wipi2, Neurog2, Exoc4, Naxe, Farsa, Thrap3, Tmem128, Mturn, Ppfia4, Unc50, Usp1, Cnppd1, Larp7, Borcs8, Lzic, Plod3, Ntaq1, Yy1, Slc12a7, Ntrk2, Tmem177,
Carmil1, Rab18, Sumf2, Cd59b, Ciapin1, Suds3, Aatk, Mad1l1

Transcription factor: Hr (HR, lysine demethylase and nuclear receptor corepressor)
